BL2147 (BUB1B)
Homo sapiens, Harmonizome dataset NURSA Protein Complexes

Set type: protein complex
Association: protein-protein complex associations by identification of protein in complex recovered using IP-MS
Measurement: protein complex by immuno-precipitation followed by mass spectrometry

Genes (65):
DSG1 STUB1 ASAP2 ACTG1 AHNAK PIK3CA HSPA1B MYH9 TARDBP PDE3B CSTA PCBP1 HSP90AB1 UBQLN4 DDX5 CFAP43 BUB3 H1-3 PRPF6 MAD2L1 BUB1B CDC23 DCD ANAPC2 RGS3
HSPA8 TUBA1C ANKRD26 TBL1XR1 HECTD3 PRPF18 CCDC157 EEF1A1 CDC16 HSPA5 TXN DSP PCBP2 C10orf88 ABCF2 GNPTG RUVBL1 FLNA HSPA1L PSME3 CCDC25 ANAPC7 CDC27 UBQLN1 ANAPC1
HSPA2 PRDX1 ZNF561 PM20D2 TUBB HSPA6 RUVBL2 ANAPC5 NUMA1 LYZ TOP2A HSPA1A DVL1 CDC20 LMNA
